GO term: SNARE complex assembly
Species: Saccharomyces cerevisiae S288C
Database: Gene Ontology annotations
Description: The aggregation, arrangement and bonding together of a set of components to form a SNARE complex, a protein complex involved in membrane fusion; a stable ternary complex consisting of a four-helix bundle, usually formed from one R-SNARE and three Q-SNAREs with an ionic layer sandwiched between hydrophobic layers.
Identifier: GO:0035493
Parent terms: is a protein-containing complex assembly; part of vesicle fusion
Aspect: biological process
Evidence codes: IDA direct assay; IMP mutant phenotype

Genes annotated directly (5):
- SEC9 (Sec9p): involved in, IMP PMID:10048921; IMP PMID:9326367
- SNC1 (SNAP receptor SNC1): involved in, IMP PMID:10048921; IMP PMID:9326367
- YPT1 (Rab family GTPase YPT1): involved in, IDA PMID:8603910
- USO1 (Uso1p): involved in, IMP PMID:8603910
- SSO1 (syntaxin): involved in, IMP PMID:10048921; IMP PMID:9326367
